# G2/M Transition

Organism: Homo sapiens
Source: Harmonizome dataset Reactome Pathways 2024
Set type: pathway
Association: protein-pathway associations from curated pathways
Measurement: association by literature curation

Genes (184):
ACTR1A, ADRM1, AJUBA, AKAP9, ALMS1, AURKA, BORA, BTRC, CCNA1, CCNA2, CCNB1, CCNB2, CCNH, CCP110, CDC25A, CDC25B, CDC25C, CDK1, CDK11A, CDK11B, CDK2, CDK5RAP2, CDK7, CDKN1A, CENPF,
CEP131, CEP135, CEP152, CEP164, CEP192, CEP250, CEP290, CEP41, CEP43, CEP57, CEP63, CEP70, CEP72, CEP76, CEP78, CETN2, CKAP5, CLASP1, CNTRL, CPAP, CSNK1D, CSNK1E, CUL1, DCTN1, DCTN2,
DCTN3, DYNC1H1, DYNC1I2, DYNLL1, EP300, FBXL18, FBXL7, FBXW11, FKBPL, FOXM1, GTSE1, HAUS1, HAUS2, HAUS3, HAUS4, HAUS5, HAUS6, HAUS7, HAUS8, HMMR, HSP90AA1, HSP90AB1, LCMT1, LIN37, LIN52,
LIN54, LIN9, MAPRE1, MNAT1, MYBL2, MZT1, MZT2A, MZT2B, NDE1, NEDD1, NEK2, NINL, NME7, ODF2, OFD1, OPTN, PAFAH1B1, PCM1, PCNT, PHLDA1, PKMYT1, PLK1, PLK4, PPME1, PPP1CB,
PPP1R12A, PPP1R12B, PPP2CA, PPP2CB, PPP2R1A, PPP2R1B, PPP2R2A, PPP2R3B, PRKACA, PRKAR2B, PSMA1, PSMA2, PSMA3, PSMA4, PSMA5, PSMA6, PSMA7, PSMB1, PSMB2, PSMB3, PSMB4, PSMB5, PSMB6, PSMB7, PSMC1,
PSMC2, PSMC3, PSMC4, PSMC5, PSMC6, PSMD1, PSMD11, PSMD12, PSMD13, PSMD14, PSMD2, PSMD3, PSMD6, PSMD7, PSMD8, RAB8A, RBBP4, RBX1, RPS27A, SDCCAG8, SEM1, SFI1, SKP1, SSNA1, TP53,
TPX2, TUBA1A, TUBA1B, TUBA1C, TUBA3C, TUBA3E, TUBA4A, TUBA4B, TUBA8, TUBAL3, TUBB, TUBB1, TUBB2A, TUBB2B, TUBB3, TUBB4A, TUBB4B, TUBB6, TUBB8, TUBB8B, TUBG1, TUBG2, TUBGCP2, TUBGCP3, TUBGCP4,
TUBGCP5, TUBGCP6, UBA52, UBB, UBC, WEE1, XPO1, YWHAE, YWHAG

Link: https://reactome.org/PathwayBrowser/#/R-HSA-69275
